Organism: Gallus gallus
Source: Gene Ontology annotations
Aspect: biological process
Evidence codes: IEA electronic annotation

Genes annotated directly (1):
- ABCG2 (ATP binding cassette subfamily G member 2): involved in, IEA

GO term: renal urate salt excretion
The elimination of urate salt or uric acid from peritubular capillaries (or surrounding hemolymph in invertebrates) into the renal tubules to be incorporated subsequently into the urine.
Identifier: GO:0097744
Parent terms: is a renal tubular secretion
